KN-62
Homo sapiens, DSigDB

Evidence: PubChem bioassay activity

Targets (3):
- PPP1CA (protein phosphatase 1 catalytic subunit alpha)
- ATAD5 (ATPase family AAA domain containing 5): Potency 9.2 uM
- TDP1 (tyrosyl-DNA phosphodiesterase 1): Potency 2.9093 uM; Potency 8.1995 uM
